Organism: Homo sapiens
Source: Enrichr library BioPlex 2017
Set type: proteins that physically interact with the named protein or belong to its complex
Resource: http://bioplex.hms.harvard.edu/

Genes (52):
- MEIOC (meiosis specific with coiled-coil domain)
- TRO (trophinin)
- PPHLN1 (periphilin 1)
- SIPA1L2 (signal induced proliferation associated 1 like 2)
- ATXN2 (ataxin 2)
- TTC31 (tetratricopeptide repeat domain 31)
- GLE1 (GLE1 RNA export mediator)
- DVL3 (dishevelled segment polarity protein 3)
- SETD2 (SET domain containing 2, histone lysine methyltransferase)
- NUFIP1 (nuclear FMR1 interacting protein 1)
- STOX2 (storkhead box 2)
- UPF1 (UPF1 RNA helicase and ATPase)
- ASH1L (ASH1 like histone lysine methyltransferase)
- VANGL1 (VANGL planar cell polarity protein 1)
- HELZ (helicase with zinc finger)
- NXT2 (nuclear transport factor 2 like export factor 2)
- RPL26L1 (ribosomal protein L26 like 1)
- STAU2 (staufen double-stranded RNA binding protein 2)
- H1-2 (H1.2 linker histone, cluster member)
- ZNF445 (zinc finger protein 445)
- SRSF8 (serine and arginine rich splicing factor 8)
- YTHDC1 (YTH N6-methyladenosine RNA binding protein C1)
- FYTTD1 (forty-two-three domain containing 1)
- CSNK1E (casein kinase 1 epsilon)
- ZNF106 (zinc finger protein 106)
- CEP131 (centrosomal protein 131)
- MTO1 (mitochondrial tRNA translation optimization 1)
- ZC3HAV1 (zinc finger CCCH-type containing, antiviral 1)
- RGPD8 (RANBP2 like and GRIP domain containing 8)
- RGPD5 (RANBP2 like and GRIP domain containing 5)
- ZNF324 (zinc finger protein 324)
- NXT1 (nuclear transport factor 2 like export factor 1)
- MOV10 (Mov10 RNA helicase)
- PER1 (period circadian regulator 1)
- DYRK1A (dual specificity tyrosine phosphorylation regulated kinase 1A)
- RMP64 (ribonuclease MRP subunit p64)
- SACK1H (scaffolding CK1 anchoring protein H)
- NUP153 (nucleoporin 153)
- BORA (BORA aurora kinase A activator)
- DVL2 (dishevelled segment polarity protein 2)
- HERC5 (HECT and RLD domain containing E3 ubiquitin protein ligase 5)
- NXF2B (nuclear RNA export factor 2B)
- CSNK1D (casein kinase 1 delta)
- SAV1 (salvador family WW domain containing protein 1)
- FAM120B (family with sequence similarity 120 member B)
- SUGP2 (SURP and G-patch domain containing 2)
- N4BP2L2 (NEDD4 binding protein 2 like 2)
- LOC100507290
- NUP214 (nucleoporin 214)
- YTHDC2 (YTH N6-methyladenosine RNA binding protein C2)
- NUP42 (nucleoporin 42)
- RICTOR (RPTOR independent companion of MTOR complex 2)

Gene set: NXF2
